Organism: Homo sapiens
Source: Harmonizome dataset DGIdb Drug Targets 2026
Set type: drug
Association: protein-drug associations by data aggregation and curation
Measurement: association by data aggregation

Genes (16):
AXL TUBA1C TUBB2B TUBA3E TUBA3C TUBB4A TUBA4A TUBB3 TUBB6 TUBB8 TUBA1B TUBB4B TUBA1A TUBB2A TUBB1 TUBB

Gene set: ENAPOTAMAB VEDOTIN
Link: https://dgidb.org/results?searchType=drug&searchTerms=ENAPOTAMAB VEDOTIN
